peroxisome inheritance
Candida tropicalis MYA-3404, Gene Ontology annotations

The acquisition of peroxisomes by daughter cells from the mother cell after replication. In Saccharomyces cerevisiae, the number of peroxisomes cells is fairly constant; a subset of the organelles are targeted and segregated to the bud in a highly ordered, vectorial process. Efficient segregation of peroxisomes from mother to bud is dependent on the actin cytoskeleton, and active movement of peroxisomes along actin filaments is driven by the class V myosin motor protein, Myo2p.

Identifier: GO:0045033
Parent terms: is a peroxisome organization; is a organelle inheritance
Aspect: biological process
Evidence codes: IEA electronic annotation

Genes annotated directly (1):
- CTRG_04019 (uncharacterized protein): acts upstream of or within, IEA
